Organism: Homo sapiens
Source: DoRothEA, low-confidence levels D and E
Confidence scale: A (highest, curated) to E (lowest, predicted from motifs or co-expression)

Confidence E, positive mode of regulation (522):
ABCD1, ABCD2, ABHD15, ABHD2, ACAA2, ACACB, ACADL, ACADSB, ACAT1, ACBD5, ACOT1, ACOT2, ACOX1, ACP2, ACSL1, ACSM5, ACTRT3, ACVR1, ADAMTS15, ADAMTS6, ADAMTS9, ADH5, ADI1, ADRA1A, AFF2,
AGGF1, AGL, AHCYL1, AKAP1, ALAD, ALDH1A1, ALDH5A1, ALDH6A1, ALDH7A1, ALG14, AMACR, AMFR, AMIGO1, ANGPTL1, ANKEF1, ANXA6, ANXA9, AOX1, APBB2, APC, APCDD1, APH1B, APLP2, APMAP, APP,
APTX, AR, ARHGAP18, ARHGAP31, ARHGAP35, ARHGEF9, ARID5A, ARL2BP, ARMCX6, ARPIN, ARSD, ARV1, ASAH1, ASB13, ASB8, ASH2L, ASPH, ATMIN, ATP1A2, ATP5F1C, ATP6V1A, ATP9A, ATRAID, ATRN, B3GNT9,
BACE1, BAG5, BCKDHB, BCL2L13, BKGD, BPNT1, BTD, C19orf12, C6orf89, CABLES1, CALHM5, CASP4, CAT, CAV1, CAVIN2, CCDC141, CCDC188, CCDC69, CCDC88A, CCDC89, CCDC9, CCDC92, CCNY, CD302, CD99L2,
CDNF, CENPBD1P, CERT1, CGNL1, CHMP3, CHRAC1, CHST14, CIB1, CIDEC, CLCN4, CLEC2B, CMPK2, CNDP2, CNTFR, COA7, COQ7, CPM, CPNE3, CPPED1, CREBL2, CROT, CRTAP, CRYL1, CTIF, CTNNBIP1,
CTSO, CYB5D2, CYP2U1, DAG1, DAZAP2, DBT, DHFR2, DHRS7, DHRS7B, DHTKD1, DIS3L, DIXDC1, DLAT, DLD, DMRTA1, DNAJC14, DNAJC30, DNASE2, DOCK11, DOLK, DTD2, EFCAB14, EHHADH, EID1, EIF2AK1,
EIF2AK4, EIF4EBP2, ENOX2, ENPP1, ENPP5, ENTPD5, EP300, EPDR1, ERGIC1, ERLEC1, ERLIN2, FAABTP, FAM120AOS, FAM168A, FAM168B, FBXL17, FBXL5, FBXO25, FBXW2, FECH, FITM2, FKBP9, FMC1, FOXRED2, FTO,
FUCA1, FUCA2, FUT4, FZD2, FZD4, GCLC, GHR, GLB1, GLMP, GM2A, GNG2, GNS, GPAM, GPD1, GPD1L, GPER1, GPR107, GPR153, GPR161, GPR34, GPRASP2, GREB1L, GRHPR, GRK3, GSE1,
GSK3B, GSPT2, GUCD1, H6PD, HACL1, HADH, HAPLN3, HECTD1, HEXB, HGD, HIBADH, HIP1, HLCS, HLF, HNRNPUL1, HSD17B4, HSPB7, ICMT, IDH1, IFT22, IFT43, IGFBP5, IL4R, IMPACT, IP6K3,
IPO9, IQCE, IRF7, ISG20, ITFG1, ITGA9, ITPK1, ITSN1, IVD, JMJD6, KCNA2, KCNB1, KCTD18, KDM4D, KIAA0232, KIF13B, KIFBP, KLF15, KLLN, LAMP1, LAMP2, LANCL2, LDHB, LDLRAD4, LEPROT,
LIFR, LIMK2, LIPE, LPL, LRBA, LRRN3, LYPLAL1, LYRM2, MAGEE1, MAGI2, MANBA, MANSC1, MAOA, MAOB, MASP2, MATN3, MBNL3, MBTPS2, MCCC1, MCCC2, MCFD2, MEGF8, MEGF9, MERTK, MFSD6,
MIEF1, MIMS2, MME, MMUT, MOAP1, MPP1, MPPE1, MPZL2, MR1, MRS2, MTARC1, MVB12B, MYLK, MYRIP, NAGLU, NAP1L2, NAP1L3, NARF, NBEA, NCOA6, NCSTN, NDFIP1, NDRG3, NDUFS1, NECTIN3,
NEO1, NFATC2, NFIX, NHLRC3, NIF3L1, NNT, NPTXR, NT5DC1, NTN4, NUAK1, NUDT16, OCRL, OGDH, OMD, P2RY12, PANK1, PARP4, PARVA, PAX6, PBLD, PBX1, PCCA, PCDH7, PCYOX1, PCYT2,
PDCD5, PDCL, PDE3B, PDE8B, PDK2, PEBP1, PECR, PEPD, PEX11A, PEX19, PEX3, PFKFB3, PGM2, PGRMC1, PHYH, PIGBOS1, PIK3R1, PKDREJ, PLXNA4, PLXNB3, PNMA1, POFUT1, POLR3H, POMGNT2, PPCS,
PPM1J, PRDM11, PRDX3, PRDX6, PRKACB, PRKAR2B, PRUNE1, PSKH1, PSMB8, PTGIR, PTPN11, PTPN21, PTPN9, PTPRG, PTPRM, PXDN, PXMP2, PYGB, QNG1, RAB24, RAB5B, RABGAP1, RAI2, RAPGEF2, RASL10B,
RASSF4, REEP5, RELA, RETSAT, RMDN1, RNASE1, RNF125, RNF13, RNF130, RNF170, RNF26, RNF6, RPL17, RPN1, RPRD2, RPS6KA2, RTL6, RTN4, RWDD2A, SALL2, SCARB2, SCD5, SCP2, SDCCAG8, SEC22C,
SEC63, SECISBP2L, SEPHS1, SEPTIN11, SERINC3, SHC3, SHMT1, SKA2, SLC20A2, SLC25A18, SLC25A20, SLC25A28, SLC25A35, SLC25A37, SLC31A2, SLC35B4, SLC35E3, SLC39A11, SLC66A3, SLC8A1, SLC9D1, SMARCA2, SMIM10L2B, SNAP29, SNX29,
SNX8, SORT1, SOS2, SP2, SPATA25, SPON1, SRPK1, STARD13, STIM1, STK33, STS, STX5, SUOX, SYNC, SYNE3, SYNJ2BP, TAF5L, TAOK3, TBC1D14, TBC1D16, TBC1D22B, TCEAL8, TENM3, TFDP2, TGFBRAP1,
TGOLN2, THAP10, THRA, TIMP3, TK2, TLCD4, TLN2, TMBIM6, TMED4, TMEM14B, TMEM14C, TMEM176A, TMEM184C, TMEM192, TMEM220, TMEM248, TMEM252, TMEM35A, TMEM53, TMEM86A, TMT1A, TMX4, TOB2, TRHDE, TRIL,
TRIM2, TRUB1, TSPAN6, TSPYL5, TTC8, UIMC1, UNC50, UNG, UPP1, USF3, USP18, USP40, USP51, UTP14C, VAPB, VKORC1L1, VMP1, VPS35L, VWA8, WASF3, WASHC5, WFS1, XYLT1, ZBED1, ZBTB14,
ZBTB22, ZBTB38, ZBTB8A, ZC3H13, ZDHHC4, ZFHX3, ZHX3, ZKSCAN2, ZMIZ1, ZNF106, ZNF275, ZNF280B, ZNF287, ZNF33A, ZNF385B, ZNF45, ZNF629, ZNF664, ZNF689, ZSCAN2, ZSWIM5, ZXDB

Transcription factor: ZBED3 (zinc finger BED-type containing 3)
